syndromic microphthalmia 11
Rattus norvegicus, Alliance of Genome Resources disease annotations

A syndromic microphthalmia characterized by microphthalmia, cleft lip and palate, and agenesis of the corpus callosum that has material basis in homozygous or compound heterozygous mutation in VAX1 on chromosome 10q25.3.

Identifier: DOID:0111804
Synonyms: MCOPS11; VAX1-RELATED CONDITION
Parent terms: is a syndromic microphthalmia
Evidence codes: IEA electronic annotation

Associated genes (1):
- Vax1 (ventral anterior homeobox 1): implicated via orthology, IEA based on VAX1 (Hsa)
